Organism: Drosophila melanogaster
Source: Alliance of Genome Resources disease annotations
Evidence codes: IEA electronic annotation

Associated genes (3):
- lbm (late bloomer): implicated via orthology, IEA based on TSPAN12 (Hsa)
- Tsp2A (Tetraspanin 2A): implicated via orthology, IEA based on TSPAN12 (Hsa)
- Tsp68C (Tetraspanin 68C): implicated via orthology, IEA based on TSPAN12 (Hsa)

Disease: exudative vitreoretinopathy 5
An exudative vitreoretinopathy that has material basis in heterozygous mutation in the TSPAN12 gene on chromosome 7q31.31.
Identifier: DOID:0111408
Synonyms: EVR5
Parent terms: is a exudative vitreoretinopathy; is a autosomal dominant disease
